Organism: Rattus norvegicus
Source: Gene Ontology annotations
Aspect: biological process
Evidence codes: IEA electronic annotation; ISO sequence orthology; ISS sequence or structural similarity

Genes annotated directly (2):
- Tfap2a (transcription factor AP-2 alpha): involved in, ISS; ISO
- Wnt6 (Wnt family member 6): involved in, IEA; ISO

Further genes annotated to more specific terms (6):
Slc4a2, Dspp, Cftr, Amtn, Enam, Odaph

GO term: positive regulation of tooth mineralization
Any process that activates or increases the frequency, rate or extent of tooth mineralization, the deposition of calcium salts in tooth structures.
Identifier: GO:0070172
Parent terms: is a positive regulation of biomineral tissue development; is a regulation of tooth mineralization
Regulates: positively regulates tooth mineralization
Child terms with annotated genes: positive regulation of enamel mineralization (6)
